# PERIODONTITIS

Organism: Homo sapiens
Source: Enrichr library GWAS Catalog 2025
Set type: genes mapped to variants associated with a trait
Resource: https://www.ebi.ac.uk/gwas

Genes (10):
ADGRE1 GLT6D1 GPR141 KCNQ5 MCM3AP NCR2 NME8 NPY SIGLEC5 VAV1
